Organism: Homo sapiens
Source: GenCC gene-disease validity submissions

Genes (1):
- ACTL6A (actin like 6A): moderate (autosomal dominant, ClinGen) PMID:28649782 PMID:31994175; moderate (autosomal dominant, G2P) PMID:28649782 PMID:31994175

Disease: ACTL6A-related BAFopathy
Identifier: MONDO:0700121
